Organism: Homo sapiens
Source: miEAA, GO Annotations indirect mature

microRNAs (14):
hsa-miR-197-3p hsa-miR-4421 hsa-miR-6748-3p hsa-miR-99a-5p hsa-miR-5187-3p hsa-miR-183-3p hsa-miR-4680-3p hsa-miR-5699-3p hsa-miR-4427 hsa-miR-3120-5p hsa-miR-26b-5p hsa-miR-4478 hsa-miR-3929 hsa-miR-20b-3p

microRNA set: site-specific DNA-methyltransferase (adenine-specific) activity (GO:0009007)
